PMC6713698-109 2019 1809 MOESM2 ESM.xlsx-AR-PCOS-Gene List AR
Homo sapiens, Enrichr library Rummagene transcription factors

Study: PMC6713698
Set type: gene sets mined from supplementary tables of open-access papers
Resource: https://rummagene.com/

Genes (1907):
A2M, AADACL4, AAK1, AATF, ABCA1, ABCA4, ABCA8, ABCC1, ABCC2, ABCC5, ABCC9, ABHD12, ABHD2, ABHD5, ABI3BP, ABL2, ABLIM1, ABLIM2, ABLIM3, ACACA, ACER2, ACOX3, ACSL1, ACTN1, ACTN4,
ADAM10, ADAM12, ADAM17, ADAM19, ADAM22, ADAMTS12, ADAMTS16, ADAMTS19, ADAMTS20, ADAMTS5, ADAMTS6, ADAMTS9, ADCY3, ADCY5, ADD3, ADGRB3, ADGRV1, ADH1A, ADH1B, ADH1C, ADHFE1, ADK, ADNP, ADRA1B, ADRA1D,
ADTRP, AFAP1, AFAP1L2, AFF1, AFF3, AGAP1, AGFG1, AGK, AGPAT5, AHDC1, AHNAK, AK5, AKAP12, AKAP13, AKAP6, AKAP7, AKNA, AKNAD1, AKT3, ALCAM, ALG9, ALOX5AP, AMFR, AMMECR1, AMN1,
AMPD2, AMPD3, ANGPT1, ANGPTL4, ANK3, ANKFY1, ANKRD28, ANKRD33B, ANKRD44, ANKRD55, ANKRD60, ANO1, ANO4, ANO6, ANTXR1, ANTXR2, ANXA13, ANXA2, ANXA2P2, ANXA5, AOPEP, AP1B1, AP3B1, AP3S2, APBA1,
APBB1IP, APBB2, APLP2, APOB, APOD, APOL1, APOL2, APOOL, AQP9, AQR, AR, ARAP2, ARB2A, ARFGEF2, ARHGAP10, ARHGAP15, ARHGAP18, ARHGAP21, ARHGAP26, ARHGAP5, ARHGEF12, ARHGEF19, ARHGEF28, ARHGEF3, ARID1A,
ARID1B, ARID5B, ARIH1, ARL15, ARMC8, ARMCX4, ARMH1, ARMH3, ARMH4, ARNT, ARNT2, ARSG, ARSJ, ASAP1, ASAP2, ASB15, ASB5, ASCC3, ASH1L, ASIC2, ASPH, ASRGL1, ASS1, ASTN2, ASZ1,
ATAD2B, ATF1, ATF6, ATG10, ATG13, ATG5, ATOH8, ATOX1, ATP10A, ATP10D, ATP11C, ATP6V0A1, ATP6V0D1, ATP6V1H, ATP8B1, ATP8B4, ATP9A, ATR, ATRN, ATXN1, ATXN7, ATXN7L1, AUH, AUTS2, BAALC,
BABAM2, BACH2, BAG3, BAG4, BAIAP2, BAIAP2L1, BANF2, BANK1, BATF, BAZ1A, BCAP29, BCAR1, BCAS3, BCAT1, BCL2L1, BCL2L10, BCL2L11, BCO1, BHLHE40, BHMT2, BICC1, BIN1, BIN3, BIRC3, BLK,
BLTP3B, BMERB1, BMF, BMP1, BMP2K, BMPER, BMPR1A, BMPR1B, BNC2, BOC, BORCS7, BRD7, BRINP2, BTBD9, BTRC, C1QTNF7, C2CD3, C2CD5, C5AR1, C6, CA10, CA8, CAB39, CAB39L, CABIN1,
CABLES1, CACHD1, CACNA1C, CACNA2D1, CACNA2D3, CACNB2, CACNB4, CACUL1, CADM1, CALCOCO2, CALD1, CAMK1D, CAMTA1, CAP2, CAPN2, CAPZB, CARD19, CARMIL1, CASP4, CASP5, CASS4, CAVIN1, CAVIN4, CBFB, CBLB,
CBR4, CCBE1, CCDC149, CCDC150, CCDC170, CCDC171, CCDC33, CCDC40, CCDC6, CCDC68, CCDC80, CCDC85A, CCDC88C, CCDC91, CCL2, CCL20, CCN4, CCN6, CCNJL, CCNY, CCSER1, CD101, CD163, CD44, CD81,
CD82, CDC42BPA, CDC42EP3, CDC42SE2, CDCP1, CDH13, CDH17, CDIN1, CDK13, CDK14, CDK17, CDK5RAP2, CDK6, CDKAL1, CDKL1, CDO1, CDRT4, CDYL, CEMIP2, CEP112, CEP128, CEP350, CEP41, CEP83, CERS4,
CERS6, CES4A, CFAP299, CFAP91, CFAP95, CFDP1, CFLAR, CHCHD3, CHD6, CHD9, CHIC2, CHL1, CHN1, CHN2, CHRM2, CHRNB3, CHSY3, CILK1, CLASP1, CLCN4, CLDN11, CLEC16A, CLEC1A, CLIC4, CLIP1,
CLMP, CLRN3, CLSPN, CLSTN1, CLSTN2, CLTC, CNKSR3, CNNM1, CNST, CNTN1, CNTN4, CNTN5, CNTN6, CNTNAP2, CNTNAP5, COG6, COG7, COL11A1, COL12A1, COL14A1, COL15A1, COL25A1, COL28A1, COL4A1, COL4A2,
COL5A1, COL5A2, COL8A1, COLEC12, COMMD8, COQ2, CORIN, COTL1, COX17, CPA5, CPED1, CPLANE1, CPM, CPNE4, CPNE7, CPNE8, CPPED1, CPQ, CRACR2A, CRADD, CRCP, CREB1, CREB3L2, CREB5, CREBRF,
CRELD2, CRIM1, CRISPLD2, CRK, CRYL1, CSF1, CSF2RB, CSGALNACT1, CSMD2, CSNK1A1, CST3, CTDSPL, CTIF, CTNNA3, CTNNAL1, CTNNBIP1, CTSD, CTTNBP2, CTTNBP2NL, CTXN3, CUBN, CUEDC1, CUL2, CUX1, CWC27,
CXCL13, CYB5A, CYP27A1, CYS1, CYTH1, DAAM1, DAB1, DAB2, DACH1, DAP, DCAF12, DCBLD2, DCDC2, DCHS2, DCLK1, DCLK2, DCN, DCSTAMP, DCTN6, DDAH1, DDC, DDR2, DDX10, DDX31, DDX47,
DDX6, DENND1A, DENND2B, DENND3, DENND5A, DENND5B, DENND6A, DEPDC5, DEPTOR, DERA, DGKH, DGKI, DGLUCY, DHRS3, DHRS7B, DHRS9, DHX35, DIAPH3, DIDO1, DIP2B, DIP2C, DISP1, DKK2, DKK3, DLC1,
DLG2, DLG5, DLGAP1, DMD, DNAH2, DNAJB1, DNAJB12, DNAJB6, DNAJC1, DNER, DNM3, DNPEP, DOCK1, DOCK10, DOCK11, DOCK2, DOCK4, DOCK5, DOCK6, DOCK9, DOT1L, DPF3, DPH6, DPYD, DPYSL2,
DRAM1, DSE, DST, DSTYK, DTD1, DTNA, DTNB, DUSP5, DUSP7, DYM, DYNC2H1, DYSF, EBF1, EBF2, ECHDC3, ECT2L, EDIL3, EEF1E1, EEF1G, EEF2K, EEPD1, EFCAB11, EFCAB12, EFCAB6, EFHB,
EFHD1, EFNA5, EFR3A, EGF, EGFLAM, EGFR, EHBP1, EIF2AK3, EIF3E, EIF3H, EIF4G3, ELFN2, ELK3, ELN, ELOVL6, EMC2, EML1, EML4, ENOX1, ENTPD4, EPAS1, EPB41, EPB41L2, EPC2, EPDR1,
EPG5, EPS15, EPS15L1, EPS8, ERC1, ERC2, ERCC4, ERGIC1, ERI3, ERN1, ERRFI1, ESD, ESRRG, ETNK1, ETS1, ETS2, ETV1, ETV4, ETV6, EVA1C, EVC, EXOC4, EXOC6B, EXOSC7, EXT1,
EXT2, EXTL2, EZH2, F2RL1, F3, FAH, FAM107A, FAM124A, FAM13A, FAM174B, FAM193A, FAM20C, FAM222B, FAM50B, FAM53B, FAM91A1, FANCC, FAP, FARP1, FAT3, FAT4, FBLN1, FBLN5, FBN1, FBN2,
FBXL13, FBXL17, FBXL7, FBXO10, FBXO32, FBXO34, FBXO36, FCHSD2, FCRLB, FEM1B, FGD2, FGD4, FGF1, FGF14, FGFBP3, FGGY, FHIT, FIBIN, FIG4, FIGN, FKBP5, FKRP, FLNB, FLT1, FMN1,
FMN2, FMNL2, FMO2, FMO3, FN1, FNBP1, FNBP1L, FNDC3A, FNDC3B, FOCAD, FOXO3, FOXP1, FPR2, FPR3, FRAS1, FREM3, FRMD4A, FRMD6, FRS2, FRY, FRYL, FSTL5, FTO, FXN, FYN,
FZD6, GADL1, GALK2, GALM, GALNT10, GALNT18, GALNT2, GALNT7, GALNTL6, GARIN4, GARRE1, GAS7, GBE1, GCC2, GDA, GDPD4, GFM1, GFOD1, GHITM, GHR, GIP, GIPC2, GJC1, GLI3, GLIS1,
GLIS3, GLRX, GLYAT, GNA12, GNA13, GNAQ, GNG12, GNG7, GNPTAB, GOLGA3, GOLGA4, GPALPP1, GPATCH2, GPC6, GPD2, GPM6A, GPNMB, GPR176, GPR19, GPR39, GPT2, GRAMD2B, GRB10, GRB14, GREB1,
GREB1L, GREM2, GRIA1, GRIA2, GRID2, GRIK2, GRIK4, GRIN2A, GRK4, GRK5, GRM7, GSDME, GSG1, GSN, GSR, GTF2E2, GTF2F2, GULP1, GYG1, GYPA, GYPB, GYPC, GYPE, HABP2, HAPLN1,
HAPLN2, HAUS4, HDAC7, HDAC9, HECTD1, HECW1, HECW2, HEG1, HERC3, HFM1, HHAT, HHIP, HIF3A, HIKESHI, HIP1, HIPK3, HIVEP2, HLF, HM13, HMBOX1, HMCN1, HMOX1, HNRNPLL, HNRNPR, HOMER1,
HOOK1, HOPX, HPCAL1, HPSE2, HRK, HS3ST3A1, HS6ST3, HSD11B1, HSD17B2, HSF2BP, HSPA12A, HTR1B, HTR1D, HTRA1, HUS1, IARS1, ICA1, ICE2, IER5, IFT81, IFT88, IGF1, IGF1R, IGF2BP2, IGF2BP3,
IGFBP7, IGHMBP2, IKBKB, IL12B, IL16, IL19, IL1R2, IL1RAP, IL1RAPL1, IL1RAPL2, IL24, IL31RA, IL6R, IL7R, ILRUN, IMMP2L, INIP, INMT, INPP4B, INPP5F, INSC, INSR, INTS3, IP6K3, IPCEF1,
IPO9, IQCJ, IQGAP2, IRAG1, IRAK2, IREB2, IRS1, IRS2, ITFG1, ITGA1, ITGA11, ITGA2, ITGA5, ITGA6, ITGA9, ITGB1, ITGB5, ITGB6, ITIH5, ITPK1, ITPKB, ITPR1, ITPR2, ITSN1, ITSN2,
IWS1, IYD, JAK1, JAK2, JARID2, JAZF1, KALRN, KANK1, KANSL1L, KCMF1, KCNA3, KCNAB1, KCNB2, KCNC2, KCNG3, KCNH1, KCNIP3, KCNIP4, KCNJ15, KCNJ16, KCNJ6, KCNK1, KCNK2, KCNK3, KCNMA1,
KCNMB2, KCNMB4, KCNT2, KCNU1, KCTD1, KCTD12, KDF1, KDM3A, KDM4C, KDM5A, KHDRBS3, KIAA0513, KIAA0586, KIAA0753, KIAA0825, KIAA1217, KIAA1328, KIAA1549L, KIAA1755, KIF13A, KIF17, KIF26B, KIF27, KIF3C, KIF5B,
KIF6, KITLG, KLC1, KLF12, KLF13, KLF7, KLF9, KLHDC10, KLHL18, KLHL29, KLHL30, KLHL38, KLHL7, KLRC4-KLRK1, KLRD1, KLRK1, KRCC1, KRT39, KTN1, KYNU, L3MBTL3, LAMA1, LAMA2, LAMA3, LAMA4,
LAMB1, LAPTM4B, LARP1B, LARS2, LAT2, LATS2, LCA5, LCLAT1, LDB2, LDB3, LDHA, LDLRAD3, LDLRAP1, LEF1, LEKR1, LEPR, LHFPL2, LHFPL6, LHPP, LHX4, LIMCH1, LIMK1, LIMK2, LIMS1, LINGO2,
LIPC, LITAF, LMBR1, LMNTD1, LNPK, LNX1, LONP2, LONRF2, LOXL1, LOXL2, LPAR1, LPIN2, LPP, LRBA, LRCH1, LRIG1, LRMDA, LRP1B, LRP2, LRP6, LRRC1, LRRC20, LRRC42, LRRC4C, LRRC8B,
LRRC8D, LRRFIP1, LRRFIP2, LSM14A, LTBP1, LTBP2, LTBP4, LUZP1, LUZP2, LVRN, LYPD3, LYPD6, LYRM1, LYRM4, LZTFL1, MACF1, MACROD2, MAGI1, MAGI2, MAGI3, MALRD1, MAMDC2, MAML2, MAML3, MAN2A1,
MAOA, MAP2, MAP2K4, MAP3K14, MAP3K4, MAP3K5, MAP3K7CL, MAPK10, MAPK6, MAPKAPK2, MARCHF10, MAS1, MAST2, MAST4, MATCAP2, MB21D2, MBD2, MBD5, MBNL1, MBNL2, MCC, MCOLN2, MCPH1, MCTP1, MCU,
MDFIC, ME1, ME3, MECP2, MED13L, MED15, MED26, MED27, MEF2D, MEGF10, MEGF11, MEIS2, MELK, MEOX1, METAP1, METAP1D, METRNL, METTL15, METTL15P1, METTL8, MFGE8, MGA, MGAT5, MGLL, MICAL2,
MIGA1, MIIP, MINDY3, MINDY4, MIPEP, MITF, MKLN1, MKNK2, MKX, MLIP, MLLT10, MLPH, MMP10, MMP16, MMP19, MMP20, MMP3, MNAT1, MND1, MORF4L1, MOSMO, MOSPD2, MOXD1, MPHOSPH6, MPP7,
MPZL1, MRPL1, MRPL3, MRPL32, MRPS27, MRTFA, MRTFB, MSANTD3-TMEFF1, MSH3, MSI2, MSRA, MSRB3, MT1X, MT2A, MTARC1, MTCH2, MTCL1, MTHFD1L, MTMR12, MTMR2, MTRF1, MTUS1, MTUS2, MYBPC1, MYCBPAP,
MYH11, MYH13, MYH8, MYH9, MYLK, MYLK4, MYO10, MYO16, MYO18B, MYO1B, MYO1D, MYO1E, MYO5B, MYO6, MYO9B, MYOF, MYOZ2, NAALADL2, NALCN, NALF1, NAV1, NAV2, NAV3, NBN, NCALD,
NCAM1, NCAM2, NCBP3, NCF4, NCK1, NCKAP5, NCOA2, NCOR2, NDC1, NDC80, NDFIP2, NDP, NDST1, NDUFA12, NECTIN2, NECTIN4, NEDD4, NEDD9, NEGR1, NEK1, NEK10, NEK11, NEK6, NET1, NEXN,
NF2, NFE2L1, NFE2L2, NFIA, NFIB, NFIC, NFKB1, NHEJ1, NIBAN1, NID1, NID2, NIN, NIPBL, NISCH, NKAIN2, NKD1, NLK, NLN, NME7, NOBOX, NOL9, NOS1AP, NOX4, NPFFR1, NPTN,
NR4A2, NR5A2, NR6A1, NREP, NRG1, NRG3, NRIP1, NRP1, NRP2, NRXN3, NSD1, NSD3, NSMCE1, NSMCE2, NT5C2, NTF3, NTM, NTN4, NTNG1, NUAK1, NUBPL, NUDCD1, NUDT12, NUDT13, NUP160,
NXN, NYAP2, OLFM2, OPA3, OPHN1, OR10V1, OSBPL10, OSBPL5, OSBPL8, OSBPL9, OSCP1, OSMR, OTULINL, OXR1, OXSR1, P3H2, P4HA3, PACSIN2, PADI1, PADI2, PALLD, PALM2AKAP2, PAM, PANX1, PAPPA,
PAPPA2, PAPSS1, PARD3, PARD3B, PARD6B, PARK7, PARP16, PARVA, PAWR, PBRM1, PBX1, PC, PCDH7, PCDH9, PCNX1, PCSK5, PCSK7, PDE3A, PDE4B, PDE4D, PDE4DIP, PDE5A, PDE6A, PDE7B, PDE8B,
PDE9A, PDGFC, PDGFD, PDGFRB, PDGFRL, PDHX, PDLIM1, PDLIM5, PDP1, PDPN, PDS5B, PDZD2, PDZRN3, PELI1, PEMT, PFDN4, PFN4, PGM1, PHC2, PHEX, PHF2, PHF20, PHKA1, PIBF1, PICALM,
PID1, PIGN, PIK3C2G, PIK3CA, PIK3R1, PIKFYVE, PIP5K1C, PITPNB, PIWIL4, PKD1L1, PKD2, PKIG, PKNOX2, PKP4, PLA2G4C, PLA2R1, PLAC1, PLAT, PLB1, PLBD1, PLCB1, PLCB4, PLCE1, PLCG2, PLCL1,
PLD1, PLEC, PLEKHA2, PLEKHA6, PLEKHG3, PLEKHG5, PLGRKT, PLTP, PLXDC2, PLXNA2, PML, PMP22, PMS1, PNPLA3, POLD3, PPARD, PPARG, PPFIBP1, PPIL4, PPL, PPM1D, PPP1R21, PPP1R3B, PPP1R9A, PPP2CB,
PPP2R2A, PPP2R2B, PPP3CA, PPP4R4, PPTC7, PRAG1, PRDM16, PRELID2, PREX2, PRIM2, PRKAG2, PRKAR2B, PRKCA, PRKCE, PRKCH, PRKD3, PRKG1, PRKG2, PRKX, PRKY, PROM1, PRR5L, PRRG1, PRRX2, PRUNE2,
PSCA, PSD3, PSMB2, PSMD1, PSMD14, PTCHD4, PTEN, PTGER2, PTGER3, PTGIS, PTK2, PTK7, PTPN1, PTPN14, PTPRC, PTPRD, PTPRE, PTPRG, PTPRJ, PTPRK, PTPRM, PTPRO, PTPRQ, PTPRR, PXDN,
PXK, PXYLP1, PYGB, QKI, QPCT, QTMAN, RAB12, RAB28, RAB31, RAB3B, RAB3GAP2, RAB8B, RABGAP1, RAD18, RAD23B, RAD51B, RAD51C, RAF1, RAI1, RAI14, RALBP1, RALGPS1, RAMP1, RANBP17, RANBP3,
RAP1GDS1, RAPGEF1, RAPGEF2, RAPGEF3, RAPGEF4, RAPGEF6, RAPH1, RARB, RARS2, RASAL2, RASGRF2, RASGRP1, RASSF8, RB1, RBFOX2, RBKS, RBM20, RBM26, RBM27, RBM43, RBM46, RBMS1, RBMS2, RBMS3, RBPJ,
RBPMS, RCAN2, RCHY1, RCL1, RECK, REPS1, REPS2, RERE, RFESD, RFTN1, RGL1, RGS17, RGS18, RGS20, RGS22, RGS7, RHEB, RHOBTB1, RHOBTB3, RHOJ, RIC1, RIC8B, RIMS1, RIN2, RIN3,
RINL, RMDN2, RNF111, RNF128, RNF141, RNF144A, RNF144B, RNF150, RNF157, RNF182, RNF214, RNF216, RNF220, RNF24, RNF38, RNFT2, RNGTT, RNLS, ROBO1, ROBO2, ROCK1, ROR1, ROR2, RORA, RPN2,
RPRD1B, RPS6KA2, RPS6KC1, RPTOR, RRAGC, RRAS2, RREB1, RSRC1, RTKN2, RTN4, RTP3, RTTN, RUBCN, RUFY3, RUNX1, RUNX1T1, RUNX2, RUNX3, RUSC2, RXFP2, RYK, RYR2, S100A10, SAE1, SAMD12,
SAMD4A, SAMHD1, SAP30BP, SARNP, SASH1, SATB2, SAV1, SBF2, SCAF11, SCAF8, SCFD2, SCHIP1, SCMH1, SCN10A, SCN3A, SCN7A, SCO1, SCP2, SCYL3, SDK2, SEC16B, SEC22B, SEC24D, SEC31A, SEL1L,
SEL1L2, SEMA3C, SEMA3E, SEMA5A, SEMA6A, SENP6, SEPTIN9, SERINC5, SERPINA5, SERPINB10, SERPINB7, SERPINE1, SESN1, SETBP1, SF3B3, SFI1, SGPP1, SH2D6, SH2D7, SH3BP4, SH3D19, SH3RF1, SH3RF3, SH3TC1, SH3TC2,
SHB, SHC3, SHROOM3, SHTN1, SIK3, SINHCAF, SIPA1L1, SLC12A1, SLC12A3, SLC12A8, SLC16A1, SLC16A12, SLC17A5, SLC1A2, SLC1A7, SLC22A15, SLC24A3, SLC25A13, SLC25A15, SLC25A17, SLC25A21, SLC39A11, SLC3A2, SLC44A1, SLC44A3,
SLC46A3, SLC8A1, SLC9A1, SLC9A9, SLF2, SLIT3, SLMAP, SLTM, SLX4IP, SMAD3, SMAD7, SMARCA2, SMG1, SMIM14, SMIM3, SMURF1, SMYD3, SNAP25, SNCA, SNCAIP, SNPH, SNTB1, SNTB2, SNTG1, SNX25,
SNX29, SNX29P2, SNX4, SOD2, SORBS1, SORBS2, SORCS2, SORT1, SOS2, SOWAHB, SOX13, SOX5, SOX6, SPAG16, SPART, SPATA16, SPATS2L, SPECC1, SPG21, SPIDR, SPOCK1, SPRED2, SPSB1, SPTBN1, SQOR,
SRBD1, SRFBP1, SRGAP1, SRPK2, SRRM3, SRSF10, SRSF8, SSBP2, SSBP3, SSH1, SSUH2, ST3GAL1, ST3GAL3, ST3GAL4, ST3GAL6, ST6GALNAC3, ST6GALNAC5, ST7, ST7L, STAM2, STARD13, STAT3, STBD1, STEAP4, STIM1,
STK3, STK38L, STK4, STPG4, STRA6, STRADB, STRN, STX18, STX6, STX7, STX8, SUCLG1, SUCNR1, SUCO, SUGCT, SULF1, SULF2, SUSD1, SVEP1, SVIL, SYDE2, SYN3, SYNDIG1, SYNE1, SYNE2,
SYNE3, SYNJ1, SYNJ2, SYNM, SYNPO2, SYNPR, SYT16, SYT8, SYTL2, SYTL3, TACC1, TACR2, TAF1B, TAFA2, TANC1, TAOK3, TASP1, TBC1D14, TBC1D15, TBC1D2, TBC1D4, TBC1D9, TBCE, TBCK, TBXAS1,
TC2N, TCEA3, TCF12, TCF23, TCF4, TCF7L2, TDRP, TEAD1, TECPR2, TEFM, TENM2, TENM4, TENT2, TENT4B, TET1, TET2, TEX2, TFG, TFPI, TG, TGFBI, TGFBR2, TGFBR3, TGFBRAP1, TGM2,
THADA, THBS1, THEMIS, THOC2, THRB, THSD4, THSD7B, TIAM1, TIAM2, TIMP2, TK2, TLE1, TLE4, TLR4, TMA16, TMBIM4, TMCC1, TMEFF1, TMEFF2, TMEM119, TMEM120B, TMEM131, TMEM135, TMEM158, TMEM164,
TMEM170B, TMEM171, TMEM174, TMEM217, TMEM217B, TMEM232, TMEM51, TMEM52B, TMEM87B, TMEM92, TMTC1, TNC, TNFAIP8, TNFRSF10A, TNFRSF10B, TNFRSF10C, TNFRSF10D, TNFRSF19, TNFRSF8, TNFSF15, TNFSF4, TNIK, TNIP3, TNRC6B, TNS1,
TNS3, TNS4, TOM1L2, TOX, TP63, TPBG, TPCN1, TPD52, TPST1, TRAF1, TRAF3, TRAM1, TRAM2, TRAP1, TRAPPC10, TRAPPC12, TRAPPC9, TRERF1, TRHDE, TRIB1, TRIM35, TRIM37, TRIM38, TRIM55, TRIM56,
TRIO, TRIOBP, TRIQK, TRPC4, TRPC6, TRPM1, TRPM3, TRPM8, TRPS1, TSC22D2, TSC22D3, TSEN2, TSHZ2, TSHZ3, TSPAN14, TSPAN5, TSPAN9, TTC28, TTC39B, TTC7B, TTC8, TTI1, TTLL7, TUBD1, TUSC3,
TWIST2, TXLNB, TXN2, TXNDC16, TXNDC8, TXNRD1, TYRO3, U2SURP, UBAC1, UBASH3B, UBC, UBE2E2, UBE2H, UBE2J2, UBE3B, UBIAD1, UBR1, UBR3, UGP2, ULK2, ULK4, UNC5C, UQCC1, USH2A, USP25,
USP31, USP34, USP40, USP50, UST, UVRAG, VAT1L, VCAN, VCL, VDR, VEPH1, VGLL3, VGLL4, VKORC1L1, VMP1, VOPP1, VPS13A, VPS13B, VPS13C, VPS13D, VPS41, VPS50, VPS53, VPS54, VSTM4,
VTI1A, VWA8, WARS2, WASF2, WASF3, WASHC5, WASL, WBP4, WDFY3, WDR13, WDR20, WDR27, WDR43, WDR62, WDR64, WDR7, WDR81, WEE1, WFDC3, WHRN, WIPF1, WNK1, WT1, WWC1, WWC2,
WWOX, WWTR1, XAF1, XIRP2, XKR6, XRCC4, XRCC5, XRRA1, XXYLT1, XYLT1, YAP1, YBX3, YEATS2, YLPM1, YPEL2, YTHDF1, YTHDF3, ZBTB16, ZBTB20, ZBTB38, ZC2HC1B, ZC3H6, ZDHHC2, ZEB1, ZEB2,
ZFAND3, ZFAND5, ZFAT, ZFHX3, ZFHX4, ZFPM2, ZFX, ZFYVE28, ZG16B, ZHX3, ZMAT4, ZMIZ1, ZMYND11, ZMYND8, ZNF143, ZNF341, ZNF365, ZNF395, ZNF407, ZNF462, ZNF507, ZNF516, ZNF532, ZNF608, ZNRF2,
ZRANB1, ZRANB2, ZRANB3, ZSCAN30, ZSWIM4, ZSWIM6, ZWINT
